Organism: Homo sapiens
Source: Harmonizome dataset DepMap CRISPR Gene Dependency
Set type: cell line
Association: gene-cell line associations by sensitivity of cell line to gene knockdown
Measurement: relative cell proliferation

Genes (612):
NPPA, C2orf66, VEPH1, IL12A, LAG3, ADAMTS10, LRRC34, BCHE, SI, SLCO5A1, ADGRE5, TNFRSF1B, CPA6, CLEC4M, SLC39A14, P2RY1, CLDN11, FAM241B, ERMN, SNX5, LACTB2, SLC2A2, BCL2L10, KHDC1, CNBD2,
KRTAP8-1, GIP, FBN3, CES3, SLC25A39, P2RY11, GOLPH3, MAP1LC3A, VXN, DNASE2, ZNF121, KLF15, ZNF229, B3GNT5, TRIM55, GUCY2D, CFAP126, PRDM14, CYP4F22, PCSK1, PPM1L, HOXC6, KIAA1614, NLGN1, GAPT,
CHRNA4, GSTA2, GSTA3, RASL12, EPOR, STMN3, SUSD4, IMPA2, PRSS22, PARP9, ARGFX, TMED6, CBLC, SPG21, SPIRE1, GNAI3, OR10V1, RASAL3, FLOT1, NOTCH3, ANGPTL8, TRPA1, EN1, ABCA8, PEX5L,
ODAD3, S1PR2, ANGPTL1, PPM1F, ADGRA3, PPP1R13L, MYO1F, NXPH3, LEFTY1, HAPLN1, GRK3, IGLL5, RLN3, RGS22, ZNF69, PRAME, LCT, CYB561, RORB, ACOT13, HFE, ASCC1, KHDC1L, C6orf58, UGCG,
TNRC6C, CNN1, DLX1, TTC24, SHFL, ARHGAP15, PON2, GBP5, FBXO2, MEIS3, TUBA4A, ATF1, GLI2, RPS6KA6, DHRS12, CERS4, FAM135B, CYP4F11, CTSL, DNAJC5B, MORC3, ACSL5, TM9SF2, HOOK2, PTPN6,
OR7C2, KLF1, JCAD, SLC12A4, PGCKA1, SLC35A3, HOXC8, STX10, DIO2, TIMM17B, APOC1, CDKAL1, CLCN7, INKA1, OSBP2, CDSN, ZNF512B, RAB4B, BOLL, MYO5C, KPTN, SLC44A3, MEPE, WWC1, MAST1,
ZNF155, TTLL7, S100PBP, ADAMTS19, UBE2V2, GGCT, GALNTL6, HMCES, PLOD1, OR4X1, PLA2G12B, TEDDM1, APOC2, DSC1, FCER2, TEX22, BOD1, SLCO6A1, BLOC1S3, CCNA1, PGLYRP2, CIB3, SAPCD1, PENK, PEX14,
SPATA31A3, JPH1, CUEDC2, ZBTB4, TXNDC11, KCNB2, KYNU, CTSZ, SLC17A7, ALDH1A1, C19orf44, ZNF700, PHYKPL, TUBB6, KBTBD4, SWSAP1, PLAUR, MYOZ1, TMEFF2, CLEC4G, CCNJL, GDF5, NECAB3, ARMH4, DSE,
DPPA5, TACR1, CHCHD6, MYL6, OVGP1, ABCC5, GABBR2, CIROZ, ZNF442, ANTXRL, TACC2, PLPPR2, ZNF629, TRIP11, RPRD1A, TMEM42, MFSD1, RRP1B, ELOVL3, ITM2A, DOCK6, JARID2, LAMC2, BFSP2, GOLGA5,
NPL, SLC17A9, AK1, ENAH, GHSR, PABPC3, MMP24, ENOX1, CRX, KLF7, HMOX1, AIPL1, NAGLU, IGDCC3, CAST, ASPH, SRRM5, FUT9, CTXN1, CEP76, RTKN, RIMBP3, DDX43, CXCR4, KIAA0319,
NDUFA7, SOCS1, BTBD8, DTWD2, B4GALT5, AOC2, PRDX2, KRTCAP2, GOLGA8M, TYR, WDR83OS, KCNA10, DKK1, SAGE1, C15orf40, TOR1B, COL5A3, RIPOR2, EGLN3, CKM, EPC1, IRAK1BP1, TRAPPC6A, AIF1, VANGL1,
CR2, CAPN14, TMPRSS2, CELF5, APCDD1L, SPMIP8, DDX39A, KCNAB1, KCNH6, BLMH, BDH2, IKZF4, GDNF, SUSD2, SCHIP1, PCOLCE, TCF24, ART3, NKX2-8, PCDH8, ADHFE1, IDH2, PRPH2, TIMP2, COA1,
ALKBH3, KIAA2013, C1RL, HEY1, BEAN1, TRIM45, PPP1R18, B3GNT2, ATP9A, ZNF500, UBR2, VAV3, NCF2, ITGA3, ASF1B, APOBR, STUM, SHMT1, TRAF4, SERINC3, RHOH, STRA6, COL19A1, HHIPL2, MYBPHL,
BTNL9, ARHGEF33, CERKL, PDP2, MYH10, NOX4, HOXA5, KIAA1671, PHLDB3, VPS26A, ZNF488, HTR3C, VPS37C, LYPLA1, ORAI3, CD302, CWF19L1, HMGCL, N4BP3, ZSCAN16, SSTR4, POMGNT2, HDAC1, KCNK12, TMEM215,
ZC2HC1C, ARPP19, RPS6KA2, NODAL, TIGD6, JMJD8, PCMTD2, ZNF576, POU6F1, PLEKHG6, STAP1, GMEB2, SERHL2, TMEM252, SH2D7, C15orf62, CXCL1, NMNAT2, HSPA6, IRGC, DENND2B, ICAM3, DPEP3, ZBTB10, MGME1,
SPINDOC, CPEB1, IER5, PAX4, SLC18A1, SGSM1, CDC42EP4, CSNK1G1, IL27RA, HSD11B1, SHLD1, KCNH5, UBTD2, C3orf70, ABCA4, AMPD1, OR4B1, FBXL12, ZNF648, FMO1, PEF1, KDM1B, KIFC3, AMER3, CRTC2,
CLIC1, SLC10A7, SACK1C, GUCA2A, GPR84, TEX261, SNX18, APLF, FIG4, NPBWR1, PLPP4, VWA3B, USB1, OR52N5, CTBP2, SCARB2, ZNF296, BIVM, ATP8B4, KRT85, LDLR, MAPK12, SLAMF8, PEBP4, TNFRSF10B,
REG4, OPN5, C20orf141, AGPAT3, PODN, MYOC, GOLIM4, NENF, MPPE1, PARP1, GARIN6, ANKLE1, CSKMT, NR2C1, CAMP, HNRNPD, CD1B, RPL22L1, OSMR, GFUS, FOXI1, PMEPA1, SSTR2, TGFB3, ACOX2,
CRYBA1, ZAR1L, YIPF2, IFI16, PIK3CD, BRIP1, OBSL1, IL24, CFAP276, CEP170B, OR5AK2, DCAF15, PLPPR5, SWI5, EPHX4, NHLRC1, SLC1A2, C19orf81, TMEM81, TAMALIN, KIAA1191, HOXD8, FKBP9, PPIP5K2, HLA-A,
POLR3G, EVI5L, FAM163A, RNASEL, CHST8, PLEKHG4, BCDIN3D, ERCC1, IGSF22, BNC1, LUZP1, ADORA2A, AGBL5, GOLGA2, NSMAF, CBY2, LCN6, SYT3, BARHL2, URAD, PIN4, C3orf38, KRTAP27-1, KLHDC8A, BAMBI,
EGFR, SLC2A13, ZNF511, FAM170B, PTPRB, PTCH2, OR10C1, GPR148, DAPP1, USP3, TANC2, FIS1, IDNK, COMMD8, C6orf15, ENTR1, CCDC178, RAPGEFL1, CRACR2A, VRTN, CISH, SMIM7, MAP7D3, DKK2, UBE2E2,
PRKACG, RALGPS1, SLAMF9, CDK18, TUBA3E, AQP8, DCDC2, QTRT1, FCGR3B, GRM6, DNM3, AKAP8L, PHLDB2, TMCO6, SLC16A11, OR7G1, ADCY6, PTK6, CD1D, E2F3, TEAD4, NUTM2A, PPIB, FANCD2, RNASEH2C,
TSPYL6, GATA2, MINDY2, DERL3, VPS26C, SH3BGR, BRD7, GRAMD2B, SERTAD2, MCEE, DPY19L1, PYDC1, DERL2, IFNGR2, ATP5MC1, FILIP1, IFT43, GYS1, SIGLEC11, MPP7, RHBDL3, UGT3A2, PEX13, C11orf91, PAG1,
CYP4F12, TTC9C, PWWP2A, CNBP, SYPL2, PINLYP, RABEPK, ZZZ3, C19orf38, DEPP1, MON1B, PHF13, MINAR1, GPAT3, TMPRSS11B, S100P, TRPM3, NCOA6, OS9, CABLES2, AFF4, GASK1A, HIKESHI, CPNE5, AZGP1,
H3C4, KCTD11, PLA2G6, ACAA2, MYBPH, PSME2, SLC7A9, SULF1, ADGRG7, COX8A, OTOL1, RER1

Gene set: KYSE270
Esophageal Squamous Cell Carcinoma cell line (Cancer Dependency Map)
Link: https://depmap.org/portal/cell_line/ACH-000873
